# EMX1 (empty spiracles homeobox 1)

Organism: Homo sapiens
Source: ChEA3 tissue library, osteoblast
Content: genes co-expressed with the factor in samples of this tissue

Co-expressed genes (300):
AC079987.2, RP13-26D14.2, RP11-723C11.2, CHRNG, RP11-775A1.2, MUSK, TP73, SBK2, UTS2R, RASGRF1, FOXD3, MNX1, GZMB, PIK3AP1, CAMKV, FGFR4, WNT3A, BEND4, NGFR, HOXB9, MGAT5B, NKX2-1, HOXB5, ARHGAP40, SFRP5,
HOXB6, FLT4, HOXB8, DUSP9, MAPK15, MYBPC1, WT1, HS3ST5, RAPSN, CHRND, TAC3, RP1-302G2.5, AMH, ALPK3, ADGRA1, L1CAM, HOXB4, PRRT4, ELAVL2, PRAME, FITM1, MYL2, GABRA3, KCNQ2, MYL1,
VGLL2, MEPE, AC006022.4, AF238380.8, FAM166AP1, FGF4, FIGLA, IL6RP1, MS4A13, OR7E83P, RP11-230C9.1, RP5-1100H13.3, RP5-831C21.1, SPIC, TRIM49D1, YY1P1, RP11-320N7.1, TNNI1, GPR179, OR10R3P, MYH7, CHRNA1, SHD, NOP56P2, MSTN,
RP6-24A23.6, MYOD1, CYP4F32P, GAGE12C, GAGE12D, MAGEB2, RP11-408E5.4, RPL7P3, AC006548.26, AC073464.11, AP000362.1, CASP1P1, CH17-60O17.1, CH17-60O17.4, CTD-2272G21.1, CTD-2526L21.2, CTD-2587H24.4, CTD-2651B20.2, DUX4L10, DUX4L11, DUX4L14, DUX4L15, ENSAP3, FAM8A3P, FGFR1OP2P1,
GKN3P, HBZ, HMGB1P29, IGHV3-42, IGHV3-79, IGLV3-29, IGLV7-46, KRTAP8-2P, LA16C-349E11.1, MGAT2P1, MRPL50P1, MTCO2P4, MYCLP2, NCOR1P3, OR8S21P, PPP1R26P3, PPP1R2P5, RP1-66C13.4, RP11-1149M3.2, RP11-130N24.2, RP11-16F15.4, RP11-179A10.3, RP11-197B12.1, RP11-294C11.11, RP11-294C11.3,
RP11-300I6.5, RP11-366M4.14, RP11-432M8.19, RP11-544M22.3, RP11-636N17.1, RP11-983G14.2, RP4-607J2.1, RPP40P2, SSR1P2, TRBV12-2, TRIM43CP, TRIM51BP, UGT1A5, UNCX, USP17L12, USP17L21, VDAC1P12, VN1R91P, IRS4, GATA5, MYMK, MYF5, UTF1, PAX7, EN2,
PRF1, SMYD1, CIR1P2, VN1R53P, XAGE1A, C6orf15, KCNH2, SAGE1, POU4F1, PHF7, SOX8, HOXB3, OR2W3, BPIFA1, NCAPGP2, F13A1, TNNT2, ACTC1, GALNT13, BECN2, NPY5R, CDX2, MYOG, PAGE2, LBX1,
CT45A10, AVPR2, ASB5, MMP9, DUX4L13, GH2, IGHVII-65-1, NKX2-4, MAGEB6, NKX3-2, RP11-34E5.4, CDH15, FNDC5, WNK2, GATA4, TIE1, SGCA, NRAP, CAV3, SOX21, MYO18B, LHX6, MAGEA2, XIRP2, MYL11,
PRR35, DUSP13B, KLHL41, KLK8, KLHL40, CKM, TRIM58, CTD-2318O12.1, TNFRSF13C, VAMP8, TNNC1, EPHA7, MB, GBX1, LIN28B, SP9, MYO3A, ARHGAP4, MATK, MEGF10, CAMSAP3, CACNG6, SKP2, MEIOB, PITX3,
HMX1, ARPP21, RP3-366N23.4, BMP7, PRPH, ACTA1, Z98941.1, RPL32P9, ACTN2, MYBPH, SYCP2L, MAGEA4, ELMOD1, PAWRP1, OLIG2, KCNJ4, DCAF16, CHRNA4, TRGV2, TCF15, NNAT, CGN, MAGEA1, HOOK1, IGFBPL1,
CHRNB1, GABRQ, FXYD6, LHX1, DLL1, BCAN, CORO7, JPH1, NKX1-2, DOK7, CBFA2T3, CA2, RP11-872D17.8, TNNT3, FOLR1, GATM, FAM163B, POLR2B, PAGE5, CTBP2P2, RP1-85D24.1, KCNG3, RP11-415I12.2, NES, NKAIN4,
YBX2, RP11-551L14.8, NUCKS1, TRIM48, NEB, OR4F4, ENPP7P11, ACTB, KDM3B, PAGE2B, RP11-793I11.1, RBFOX1, FOXO6, INSM1, FRMPD1, PRKDC, MSLN, OR2T8, ST8SIA4, ZBED10P, C14orf180, VASH2, SCGB1C1, TRDV2, DIPK1B
